Disease: Primary malignant neoplasm of lung
Species: Homo sapiens
Database: DisGeNET, all sources
UMLS: C1306460
Class: Neoplastic Process

Score 0.1 to 0.3 (261):
NAT2 ACTB PARP1 AGER AHR AKT1 ALB ALDH1A1 ALK APC APEX1 FAS ASCL1 ATM AXL CCND1 BCL2 BMI1 BRAF BRCA2 CASP3 CAT CAV1 CD44 CDH1
CDK2 CDK4 CDKN1A CDKN1B CDKN2A CEACAM5 CEACAM3 CEACAM7 CHRNA3 CHRNA4 CHRNA5 CHRNB4 CRK CRP CRYZ MAPK14 CSF2 CSF3 CTLA4 CTNNB1 CTNND1 CYP1A1 CYP1A2 CYP1B1 CYP2A6
CYP2B6 CYP2D6 CYP2E1 CYP3A5 CYP24A1 ACE TIMM8A NQO1 DNMT1 DNMT3B E2F1 EGF EGFR EIF4E ELANE ENO2 EPHB2 EPHX1 ERBB2 ERBB3 ERCC1 ERCC2 ERCC5 ESR1 ESR2
EZH2 FGF2 FGFR1 FHIT FOXM1 FOXO3 FN1 MTOR FUS GABPA GSTM1 GSTM2 GSTP1 GSTT1 HGF HIF1A HMGB1 HNRNPA2B1 HRAS HSPA4 HSPB1 HSPB2 HSP90AA1 IFNG IGF1
IGF1R IGF2 IGFBP3 IL1B IL6 CXCL8 IL10 IL17A KRAS KRT19 EPCAM MCL1 MDM2 MDM4 ME1 MET MGMT MLH1 MMP1 MMP2 MMP7 MMP9 MPO ABCC1 MSH3
MT-CO2 MTHFR MUC1 MYC NFE2L2 NME1 NOTCH1 OGG1 PRKN PCNA PDCD1 ABCB1 SERPINA1 PIK3CA PIK3CB PIK3CD PIK3CG POU5F1 PPARG MAPK1 MAPK3 MAPK8 MAP2K7 PSG2 PTEN
PTGS2 PTHLH PXN RAC1 RAD51 RAF1 RARB RET ABCE1 ROS1 CCL2 CXCL12 SEMA3F SHOX2 SLC2A1 SMARCA4 SOD2 SOX2 SOX9 SP1 SPP1 STAT3 STK11 ZEB1 TERT
TGFB1 NKX2-1 TNF TP53 TP73 TTF1 TWIST1 TYMS VDR VEGFA VEGFC VIM XPA XPC XRCC1 XRCC3 CXCR4 SCLC1 AIMP2 HMGA2 TP63 BECN1 ABCC3 TNFSF10 PROM1
HSPB3 KLF4 GRAP2 ABCG2 KEAP1 MVP BCL2L11 RBM5 YAP1 AHSA1 PPP1R13L POLR1G GADD45G IL24 RASSF1 WIF1 CHEK2 TUSC2 CRIPTOP6 DKK1 EPB41L3 TBC1D9 SIRT1 SMUG1 RNF19A
POLDIP2 HPGDS EML4 SETD2 CD274 FOXP3 WWOX MKS1 SLC12A9 AHRR CLPTM1L ARHGAP24 ATAD1 MUC16 UCN3 SLCO6A1 COPD NEAT1 GSTK1 MALAT1 MIR125A MIR145 MIR146A MIR155 MIR182
MIR205 MIR21 MIR210 MIR31 MIR34A MIR486-1 POU5F1P3 POU5F1P4 HOTAIR MTCO2P12 H3P10

Score below 0.1, mostly text-mined (3632):
BRCA1, DMBT1, FEN1, HDAC1, NRG1, HMOX1, HSPA5, ICAM1, JAK2, SMAD4, MMP3, MMP12, MMP13, MSH2, NBN, NFKB1, SERPINE1, PLK1, RBL2, RRM1, SKP2, TIMP1, TLR4, TNFRSF10B, GPRC5A,
AFAP1-AS1, HYKK, LINC01194, MIR126, MIR143, BAX, BSG, RUNX3, CCK, CLU, COL11A2, DNMT3A, EGR1, EPHA2, ELAVL2, FOXO1, GAPDH, GLI1, GPX1, GRP, GSK3B, FOXA1, IFNB1, IL2, RPSA,
LGALS1, NRAS, PTPA, PRKAA1, PRKAA2, MAP2K1, SNAI1, SOAT1, SPARC, AURKA, TCF7L2, XRCC5, LEPQTL1, TNKS, SOCS3, PRMT5, MEG3, PRR11, AKR1B10, CIP2A, MIR144, MIR183, MIR195, MIR200C, MIR206,
MIR30A, TMX2-CTNND1, ANXA1, XIAP, BMP4, CASP9, CD40LG, CDH13, CDK5, CHEK1, COMT, CYP3A7, CYP2A13, CYP19A1, EPAS1, ERBB4, FGFR3, GSTM3, H2AX, FOXA2, HTC2, IFI27, IGFBP7, IL7, IDO1,
IREB2, MYCL, DDR2, PAEP, PRKAB1, PSMD9, PTBP1, PTK2, ROBO1, SFTPD, SULT1A1, TIMP3, TXN, TFPI2, AXIN2, ADAM9, MSLN, ZNRD2, DCTN6, FSTL1, CADM1, ATP2C1, TMED7, TLR9, NLRP2,
TMPRSS4, CHPT1, SEMA6A, MARCKSL1, DHDDS, WLS, TET1, COL18A1, CBLL2, TICAM2, MIR140, MIR193A, MIR19B1, MIR203A, MIR29A, CDKN2B-AS1, TMED7-TICAM2, COMMD3-BMI1, CYP3A7-CYP3A51P, H3P23, NAT1, ACR, AKT2, ANGPT1, ANXA2,
AR, BDNF, CASP8, CASR, CHI3L1, COL4A5, COX8A, CRMP1, CXADR, AKR1C1, DDIT3, GPC5, HLA-DRB1, HNRNPC, HOXA9, IL6R, IL7R, CD82, KDR, KIF5B, STMN1, LEP, LIG1, LIG4, LRP1,
SMAD2, SMAD3, SMAD7, MST1R, MUC4, NEDD9, NOS2, NTRK1, PKM, PLAU, PTN, PTPN11, SCD, CXCL5, SFRP1, SOX4, TAFAZZIN, TGFBR2, TGM2, TOP2A, TP53BP1, UBE2N, SCGB1A1, SEMA3B, CCDC6,
FOSL1, CUL4A, NRP1, NR1I2, PPIG, KL, ADIPOQ, GDF15, HNRNPDL, NDRG1, POSTN, LILRB1, RALBP1, CKAP4, UBE2C, WWTR1, BBC3, GDE1, UGT1A1, PCBP4, CDCP1, MUL1, SLC2A10, MTDH, LIN28B,
MIRLET7C, MIR137, MIR150, MIR17, MIR223, MIR27A, MIR30C1, MIR30C2, MIR34B, MIR338, MIR196B, MIR4435-2HG, MIR451A, MIR495, UCA1, ALPP, ANXA5, APOE, AQP1, ARR3, BMP2, DDR1, CDK1, CDKN2B, CHRNA1,
KLF6, CLDN7, ATF2, CREBBP, CCN2, CUX1, DAPK1, DPYD, PTK2B, FOXF1, FLT4, FUT4, GLB1, HDAC2, IFNA1, IFNA13, IGFBP2, IL1A, IL4, IL15, INSR, ITGB1, JUN, LOX, MCAM,
MCC, MTR, MTRR, NOTCH3, NTRK2, PRDX1, PAH, SERPINB2, PAK1, PDK1, PRRX1, PON1, PRKAR1A, PRKCA, MAPK6, RAD52, RARA, RASA1, RPE65, S100A2, S100A4, SHMT1, SNAI2, SMARCA1, SOD1,
SPG7, SRC, ST13, ADAM17, TGFBI, THBS1, TNFRSF1A, TRAF6, UVRAG, VAV1, VIP, VIPR1, WNT7A, BAG6, RASSF7, BAP1, EIF3A, CCN4, F2RL3, IL32, SLIT2, HDAC9, NR1I3, DNM1L, TRIM13,
CIB1, PDPN, CPSF4, ZHX2, FAM168A, DGCR5, DKK3, PDCD4, RBMS3, ZMYND10, IL17D, FBXW7, METTL3, PNO1, WNK1, FSD1, ZNF322, TRIM11, FSD1L, LCS1, MYO18B, IL33, CIMIP1, CTCFL, MIR214,
MIR221, MIR23A, MIR29B1, MIR29B2, MIR33A, MIR17HG, MIR449A, CXADRP1, SFTPA1, SFTPA2, CD24, ACTN4, ALDH2, ANGPT2, APRT, FASLG, ARHGDIB, STS, AVP, BRS3, CAMP, CASP7, CBR1, CCNB1, CD9,
CD38, CD47, CDK6, CDX2, CEBPA, CFTR, CLPTM1, CMA1, CPOX, CREB1, CRKL, CSF1R, CTAG1B, CTSL, CYP3A4, DAB2, DACH1, DCN, DECR1, DMP1, DUSP4, DUSP6, DVL3, E2F3, ECT2,
ENO1, EPHA3, EPHB4, ERCC4, ETS1, F2R, EFEMP1, FGFR2, FGFR4, FOLR1, GJA1, GCLC, GPT, NR3C1, GRPR, GSN, CFH, HK1, PRMT1, HES1, HSP90AB1, TNC, IRF8, IGFBP1, IKBKB,
IL1RN, IL2RA, IL9, IL12A, IL13, IRS1, ITGB3, KIT, KRT8, LTA, CYP4F3, MARCKS, MAD2L1, MBL2, MEF2D, MEN1, MFAP1, MMP14, MST1, MTAP, MUC5AC, MUTYH, MXI1, NHS, YBX1,
PDPK1, PECAM1, PGF, PGR, PIM1, PIN1, PLA2G2A, PLA2G4A, PLAG1, PLG, PML, PSMA4, PTPRA, PVT1, OPN1LW, RMRP, RPL36A, MAPK12, CCL20, CCL21, MAP2K4, SRSF1, SFTPB, SLC16A1, SMARCA2,
SPOCK1, SSTR2, STAT5B, TBX1, TCF21, PRDX2, THBD, TIMP2, TPT1, HSP90B1, TXNRD1, VDAC1, EZR, WNT1, WNT5A, YWHAZ, BTG2, ARHGEF5, AXIN1, PLA2G10, CUL3, AKR1C3, DLK1, CFLAR, SPHK1,
SQSTM1, USP14, ARHGEF2, AURKB, PTTG1, COX5A, NAPSA, CXCL14, BCAR1, PRDX6, TRIM28, ATG7, IGF2BP1, CXCR6, CTCF, NES, HPSE, PTP4A3, USP18, SMG1, BRD4, SRRM2, SEC14L2, KIF4A, CABYR,
LATS2, RGS17, MCAT, MCTS1, IL22, LINC00328, SIRT6, ERGIC3, ERRFI1, SOX18, PAG1, ASH1L, PBK, MYDGF, ACKR3, SALL4, PPP1R2C, CD276, MAP1LC3B, SPRY4, ING5, MAK16, HTRA3, EGLN2, NLRP3,
MED19, DDIAS, CTAG1A, IL27, LINC00319, RAB37, SOX2-OT, MIR10B, MIR149, MIR200B, MIR222, MIR32, MIR93, MIR98, MIR135B, MIR339, MIR375, MIR410, MIR499A, MIR608, LINC02605, ACLY, ACP5, ADA, ADCYAP1,
ADCYAP1R1, ADH1C, ADH5, ADRA1A, ADRA2B, JAG1, AGT, ANPEP, BIRC2, BIRC3, BIRC5, AQP5, AREG, ARRB1, ATF3, ATR, BACH1, BCL2A1, BPHL, CAD, CALCA, CALCR, CASP5, RUNX2, CCNH,
CD74, CDC42, CDH2, CHKA, CHUK, CCR6, ABCC2, SLC31A1, MAP3K8, CPD, CSF1, CTSB, CYP2C19, CYP2C9, CYP2F1, CYP17A1, DAP, DLX5, DPP4, DRD2, ATN1, DUSP1, DUSP2, TYMP, EDNRA,
ENG, ERCC6, ETV4, F2RL1, FBP1, FGF1, VEGFD, FLT3, FOLH1, FOLR2, FOS, GAST, FUT1, FUT8, G6PD, XRCC6, GATA3, GATA6, GDF1, GDF10, GDNF, GGT1, GHRH, GJB2, GPC3,
GLS, GPR42, GPX3, CXCL1, GSTA1, GTF2H1, HELLS, HK2, HLA-A, HLA-B, HMGA1, NR4A1, HOXA5, HOXD3, HP, ID1, IDH2, IGFBP4, CCN1, IL6ST, CXCR1, CXCR2, INSM1, IRF3, ISG20,
ITGA5, ITGAV, JAK1, LAMB3, LDHA, LGALS3, LGALS3BP, LMO1, LUM, TACSTD2, MCM2, MEOX2, MMP10, MPG, MRC1, MSI1, MYD88, NUCLEOLIN, NEDD4, NEK2, NFATC1, NTS, NTSR1, OPRM1, PAX6,
PDGFRA, PLA2G1B, PLRG1, PPARA, PPARD, PPIA, PRKDC, MAPK7, PTGIS, RAD9A, MOK, RELA, REN, REV3L, RNASEL, RNH1, RPS6KA3, RRAD, S100A8, S100A9, S100B, SARS1, SAT1, SATB1, CCL5,
CCL22, CX3CL1, SET, SLC1A5, SLC5A2, SLC19A1, SLPI, SST, SSTR4, STAT1, STAT5A, SYK, SYT1, TAC1, TAP1, TBXA2R, TCF4, TEAD1, TFRC, THBS2, THY1, TK1, TM7SF2, TMPO, TNFRSF1B,
TRAF2, TSC1, TSG101, UGT2B17, USF2, VHL, VIPR2, NSD2, WT1, YY1, PRDM2, PTP4A1, DEK, NR4A3, SLC7A5, MIA, RBM10, PLA2G6, RECK, PARG, TNFSF11, PEA15, HYAL2, IQGAP1, NRP2,
TIMELESS, MBD4, MBD2, BTRC, SPAG9, PRC1, ANGPTL1, USP10, USP8, MTA1, EXO1, LPAR2, MSC, PIWIL1, KIF23, PTGES, CIRSR, CARTPT, RGS6, PCLAF, RASSF2, SCO2, PDCD6, ABCC5, HUWE1,
EBI3, RBM6, ABCC4, PAK4, AKR1A1, TUBA1B, PIAS3, CPQ, FBLN5, KAT5, AGR2, NPRL2, KDM5B, SMR3B, PRDX3, RAB40B, EBNA1BP2, COPS5, DNAJB4, WDR5, LZTS1, KLF8, MMRN1, SATB2, USP24,
CRTC1, SEZ6L, TSPAN12, SNHG1, SUN2, ABI3BP, AGO1, TMEM97, SGSM3, TBK1, PSAT1, ATL1, MZB1, KLF3, HDAC7, TDP2, RTEL1, RSF1, MAP3K20, SHC3, MBD3, DLL4, NSD3, SARS2, ZNF654,
USE1, RETN, PDSS2, AICDA, MTA3, ANKRD36B, TRIB3, HAMP, OPRPN, GAS5, NOD2, HHIP, GORASP1, STK33, GGCT, WDR77, VTCN1, SUV39H2, LIN28A, NANOG, ASRGL1, SRCIN1, NECTIN4, NUF2, RASSF5,
SOX7, HOPX, AFAP1L2, EGLN3, CYTOR, IL17F, CYGB, OR2AG1, LYPD4, PDIK1L, PLB1, SHISA3, SPAAR, CRTC2, TRIM65, CCNY, RICTOR, TRIM59, SKA2, CENPW, FENDRR, MIR107, MIR10A, MIR122, MIR130B,
MIR134, MIR139, MIR142, MIR18A, MIR186, MIR187, MIR191, MIR196A2, MIR197, MIR19A, MIR20A, MIR204, MIR22, MIR23B, MIR25, MIR301A, MIR320A, MIR34C, MIR96, MIR148B, MIR330, MIR335, MIR361, MIR423, MIR146B,
FLVCR1-DT, RASSF10, MNX1-AS1, PRB2, MIR33B, MIR411, MIR660, CCR2, MIR876, MIR708, MIR1284, MIR1246, MIR1236, HOTTIP, LINC01672, PCAT6, MIR5100, ABCA4, ABL1, ABO, ACACA, ADAM8, ADARB1, ADM, ADRB2,
AGTR1, AGTR2, AK4, ALDH3A1, ALOX15, ALOX15B, ALPI, ANXA4, APAF1, KLK3, RHOA, RND3, ASAH1, ATF4, ATHS, ALDH7A1, B2M, BAG1, BARD1, BCL2L1, PRDM1, BMP6, BMP7, BNIP3, BRDT,
KLF5, BUB1, TSPO, C5AR1, CA8, CA9, CA11, CALM1, CALR, RUNX1, CBS, CD14, CD28, CD80, CD34, CD36, CD40, CD59, CD68, CDC6, CDC25A, CDK7, CDKN1C, CDKN3, CEBPB,
CFL1, CGA, CHKB, CHRNB3, CKS1B, CCR1, CCR4, COL1A1, COX7A1, CLDN3, CRABP2, CRYGD, CSH1, CSH2, CSTA, CTNND2, CTSD, CX3CR1, CYBB, CYLD, CYP2D7, CYP27B1, CD55, GADD45A, DDX3X,
DHX9, DIO3, DNASE1, DPYSL2, DPYSL3, DSC3, DSG3, DSP, HBEGF, DVL1, EDNRB, EEF1A2, EIF4G1, ELAVL4, ELF3, EMP1, CTTN, EP300, ETFA, ETS2, EYA2, F3, ACSL3, FASN, FER,
FOXC2, FLNA, FLNB, FLT1, FOSB, FRA16D, FUT2, FYN, GAB1, GABRA3, GAS6, GATA4, GBE1, GCK, GHR, CBLIF, GCLM, GLDC, GLI2, GLUD1, GPX2, GPX4, GSPT1, HIC1, HLA-DQA1,
HOXA1, HOXA11, HOXC8, HOXD13, HPGD, HPRT1, HSD11B2, HSPA1A, HSPA1B, HSPA2, IAPP, ICAM3, IL2RB, IL18, ING1, IRF2, IRF5, IRF6, ITGA2, EIF6, ITPKA, JUNB, JUND, KARS1, KCNH1,
KCNK3, KPNA2, KRT7, KRT17, L1CAM, LAMC2, LCN2, LEPR, LGALS9, LIF, LMNA, LMO7, LOXL2, LPP, TM4SF1, NAA10, SMAD6, MAGEA2, MAGEA3, MAGEA4, MAP1B, MB, MBD1, MAP3K5, ATXN3,
MMP8, MNAT1, MSH5, MSR1, MT1A, MT1G, MT1JP, MT1X, NUDT1, MTHFD1, MYLK, NEU1, NF2, NFKBIA, NFYA, GNE, NMB, NME2, OAT, ODC1, TNFRSF11B, OXA1L, PAFAH1B1, REG3A, PDCD2,
PDGFRB, PDK4, ENPP2, SERPINF1, PER1, PFN2, PGD, PGK1, PIK3R1, POLB, POLD1, PPP1R1A, PPP2R1A, PRG2, PRKCB, PRKCD, PROS1, PSMD7, PTH, PTK7, PTMA, PTMAP4, PTPN3, PTPN13, RAP1A,
RB1, RBBP6, REG1A, RNASE3, BRD2, RNU2-1, SNORD15A, RORB, RORC, RPL17, RPS6KA1, S100A6, S100A13, SERPINB3, SERPINB4, SCT, CCL4, CCL7, CCL19, CXCL6, CXCL11, SDC1, SFRP4, SRSF5, ITSN1,
SIAH2, ST6GAL1, SIX1, SLC3A2, SLC5A5, SLC6A3, SLCO2A1, SNCA, FSCN1, SRY, ST14, STAT6, NEK4, SUV39H1, TAGLN, TRBV20OR9-2, TEK, TERF1, TFAP2A, TFAP2C, NR2F2, TFDP1, TGFA, TGFBR3, TLE1,
SEC62, TNFAIP3, TOP1, CRISP2, TRC-GCA24-1, TTR, UBA7, UBE2I, SUMO1, UCP2, UGT8, NR1H2, USP1, VCAM1, TRPV1, WEE1, WNT3, WNT7B, XIST, XPO1, XRCC4, ZYX, MOGS, PAX8, USP7,
REEP5, TFEB, TUSC3, SHOC2, CUL5, NCOA3, H4C9, H4C1, H4C4, H4C6, H4C12, H4C11, H4C3, H4C8, H4C2, H4C5, H4C13, H4C14, MAD1L1, ULK1, NR0B2, CAVIN2, CUL4B, MAP4K3, PPM1D,
IFITM1, USO1, PSMG1, NUMB, SOCS1, IRS2, TNFRSF6B, TNFRSF10D, TNFRSF10A, IL18R1, ALKBH1, APLN, PER3, CHRNA6, PLOD3, TRPA1, LIMD1, HAP1, PKD2L1, SYT7, USP6, LATS1, PDCD5, NEURL1, LRRFIP1,
XPR1, MTA2, CACNA2D2, CD163, LONP1, NTN1, QKI, NPEPPS, GTF2IRD1, RBM39, CYTIP, TRAF4, ISG15, KDM4A, VGLL4, IST1, SPATA2, MELK, SETDB1, WDR1, AKT3, SRA1, HDAC6, HDAC5, FRAT1,
ABCB6, EDIL3, RAD50, ARL4C, LRPPRC, OPTN, TOB1, FAM13A, G3BP1, RABEPK, RAMP2, STUB1, LANCL1, TUBB3, NOD1, DLC1, RACK1, NDC80, FST, NXF1, CRTAP, SEMA4B, PRDX4, HTATIP2, SLC34A2,
SLCO1B1, TXNIP, IGF2BP3, KHDRBS1, USP39, CCL27, PGRMC1, PPARGC1A, LYVE1, EHD1, BTG3, STIP1, SLC27A3, SLC27A2, RIPK3, TENT4A, SOX30, ADAMTS8, CEP43, ZWINT, WDHD1, POLI, KLK8, ITGA11, XRN2,
VASH1, CILK1, KLRK1, MAPRE1, SIRT2, PTGR1, TPX2, LIMCH1, FAIM2, KDM1A, KDM4B, USP33, PHLPP2, KANK1, NEDD4L, SIRT5, RYBP, TARDBP, CBX7, CD2AP, NUP62, LDOC1, CIZ1, SPDEF, TNFAIP8,
ARMC8, TRIM58, POT1, SAMHD1, SH2B1, TMEM98, ATRNL1, PRPF31, FBXW2, PHGDH, FBXO22, LHX6, HAVCR1, FOXD3, PELP1, FOXP1, DKK4, DKK2, AGO2, IL37, IL17C, IL17B, DHDH, PDLIM3, TOX3,
POLL, POLM, DLL1, RGCC, PHPT1, DROSHA, CCDC106, LINC00312, ERVW-1, STOML2, G0S2, F11R, ING4, DCTN4, NUSAP1, ZBTB7A, POLK, REV1, DCDC2, METTL13, NLK, RAB23, DUOX1, TREM1, KRT20,
DDIT4, UGT1A7, FEV, XAF1, TRIM44, TRIT1, SYTL2, ESRP1, CC2D1A, SDHAF2, SLC52A1, ANO1, CEP55, PBRM1, NAT10, MOB1A, DNAI7, LARP6, STYK1, LGR4, TNFRSF19, SOX6, ASAP3, BTBD7, CHFR,
WWC3, RCC2, SULF2, DIABLO, SLC2A4RG, PMEPA1, TWSG1, RAB25, SMURF1, PELI1, S100A14, GATAD2B, KLHL1, POLD4, CXCL16, ACE2, AFAP1, TP53AIP1, PRDM16, GOLPH3, BCL11B, PINK1, LYNX1, PRR14, TRPM8,
FTO, BIRC7, E2F8, ELMO3, SHCBP1, TLCD3A, RABEP2, LINC00472, PDCD1LG2, HM13, SLC38A1, SHARPIN, ITCH, REG4, MAGT1, KAT8, ANTXR1, LOXL4, MINDY4, CAMKK1, SARNP, ZBED3, SNORD35B, SPINK7, SPZ1,
RIOX2, RSPO3, MFSD2A, TNS4, SNHG7, SACK1A, SNORD14B, SNORD14C, SNORD14D, SNORD14E, WNT3A, ABCC10, CABLES1, CDCA5, SLC46A1, LINC00313, ARL11, HSPA12B, H4C16, TC2N, KLF17, CHODL, ROMO1, IL34, SIK1,
HORMAD2, DAB2IP, SLFN5, CCDC116, APOBEC3H, DACT2, DDX53, IMMP1L, DAND5, RDM1, PRSS55, CT83, MAPK15, NEIL2, TMEM196, IS1, CLCP1, HNF1A-AS1, LYPD5, DOK7, SNHG15, TUSC1, ZAR1, S100A7A, LINC01139,
ARMH1, NANOS3, MACC1, GSEC, LIAT1, HAGLR, LINC00336, MIRLET7A2, MIRLET7B, MIRLET7I, MIR106A, MIR129-2, MIR130A, MIR132, MIR141, MIR15B, MIR198, MIR212, MIR27B, MIR299, MIR30D, MIR99A, LINC00857, XRCC6P5, MIR324,
MIR328, MIR367, MIR374A, PLF, MIR378A, MIR379, MIR381, MIR383, RGMB-AS1, H4C15, MIR431, MIR485, MIR490, MIR493, MIR193B, MIR497, MIR517A, MIR503, MIR506, SCFV, GGTLC5P, MIR564, MIR615, MIR622, MIR641,
MIR663A, LINC00460, GGTLC3, LINC01433, POTEF, GGT2P, KRT8P3, GGTLC4P, MIR300, MIR873, MIR301B, C20orf181, SYCE1L, TMC6, SACK1A-AS1, MIR1224, BOP, MIR1244-1, ZEB2-AS1, LINC00673, LUCAT1, OCLN, MINCR, MICA, RPL17-C18orf32,
KLRC4-KLRK1, RAB4B-EGLN2, ERVK-2, ERVK-12, ERVK-20, ERVK-22, ERVK-18, ERVK-11, PGR-AS1, ERVK-32, MNS16A, H3P28, AADAC, AAMP, ABCA1, ABCA3, ACAT1, ACP1, ACTBP2, ACYP2, ADAR, ADCY1, ADD1, ADH1B, ADORA3,
AP2A1, AK2, ALCAM, ALDH1A3, ALDOA, ALOX12B, AMFR, AMPD1, AMPH, ANK1, ANXA3, APCS, APEH, APOA1, APOB, AQP8, APOC3, AQP3, ARAF, ARF6, ARG2, ARHGAP1, ARHGAP5, ARHGAP6, BMAL1,
ARSA, ASL, ASNS, ASS1, SERPINC1, ATD, ATF1, ATOH1, ATOX1, ATP1A1, ATP12A, ATP2A2, ATP2A3, ATP4A, ATP6V1E1, ATP7B, AZGP1, BAD, BAK1, BCAT1, BCL2L2, BCL6, BCL9, BCR, BCYRN1,
BMP1, BMX, BST1, KLF9, BTF3P11, BUB1B, C1QBP, C2, CA12, CALB2, CALM2, CALM3, CALU, CANX, CAPNS1, CASP1, CASP2, CASP10, CAV2, SERPINH1, CCND3, CCNG1, CCNG2, CCT6A, CD1D,
CD19, CD22, CD86, TNFRSF8, TNFSF8, CD33, ENTPD1, ENTPD5, CD69, CD70, CD79A, CD151, CDC20, CDC25B, CDC25C, CDC34, CDH4, CDH5, CDH11, CDK3, CDKN2D, CETN1, CHAT, CHM, CHN1,
CHRNA7, TPP1, CCR3, CCR7, CCR8, CNGB1, PLK3, CNN1, CNTN1, COL4A1, COL4A2, COL6A3, COL11A1, CP, CPB2, CLDN4, CR1, CRY1, CRY2, CRYAB, CSE1L, CSNK1E, CSNK2A1, CSNK2A2, CSNK2B,
VCAN, CSTB, CSTF2, CTSG, CTSK, CTSS, CYP2C18, CYP4B1, CYP27A1, DAPK3, DAXX, BRINP1, DBH, DCC, DCK, DDB2, DDOST, DDX5, GSDME, DHCR24, DKC1, DLD, DMD, SARDH, DNM2,
TRDMT1, DRD1, DRD4, DSC2, DSPP, DTX1, DTYMK, DUSP5, DUT, DYRK1A, E2F2, ECE1, ECH1, LPAR1, EDN1, EEF1A1, EEF1B2, EEF1G, EEF2, EFNA1, EFNA3, EIF4A2, EIF4EBP1, EIF4G2, ELAVL1,
ELK1, ELK3, ELN, MARK2, EMP2, EMP3, EMX2, ENO3, EPHA1, EPHA4, EPHA5, EPHA7, EPHB1, EPHB6, EPHX2, EPO, EPOR, EPS8, EREG, EYA4, ERCC3, ERF, ERG, ESRRA, ETV5,
EXTL3, F9, F13A1, F13B, FABP4, FANCD2, ACSL1, ACSL4, FAP, FAT1, FBLN2, FBN1, FBN2, MS4A2, FCN2, FDFT1, FGA, FGF9, FGF10, FGF13, FOXC1, FOXD1, FOXE1, FLI1, FLOT2,
FMO3, FPR1, FPR2, FRK, NR5A2, NR5A1, FUT3, FUT5, FUT7, GAD1, GAGE7, GALC, GALNS, LRRC32, GATA2, GC, GCHFR, GCNT1, GDF2, GDI2, GEM, GFER, GFI1, B4GALT1, GH1,
GHSR, GJB1, GNAI2, GOLGA2, SFN, GPI, GPR4, CXCR3, GPR19, GRB2, GRIA2, GSS, GSTA2, GSTA4, GSTM4, GTF2H3, GTF2H4, GTS, GYPA, GYPB, GYPE, GZMA, GZMB, HADHA, HAL,
HAS2, HDGF, HGFAC, UBE2K, HIVEP1, HLA-DOA, HLA-DRB4, HLA-G, HLA-H, HMGB2, HMGB3, FOXA3, HNF4A, HNF4G, ONECUT1, HNRNPA1, HNRNPK, HNRNPU, HOXA4, HOXA13, HOXB@, HOXB2, HOXB7, HOXB9, HOXC9,
HOXC10, HPD, HPR, ERAS, HRG, HSD17B1, HSF1, HSF4, HSPA1L, HSPA8, HSPA9, HSP90AA2P, HSPD1, DNAJB1, FOXN2, ICAM2, MRPL58, ID4, IDH1, CFI, IFIT2, IFNA8, IFNW1, IFRD1, IGF2R,
IGFBP5, IGFBP6, IGHE, IGSF1, IL4R, IL5, IL12B, IL13RA2, IL16, TNFRSF9, ILF3, ILK, IMPA1, ING2, INPP5D, INSL4, INSRR, EIF3E, IRF1, IRF7, ITGA7, ITGA9, ITGAM, ITGAX, ITGB4,
ITGB6, ITGB8, ITIH1, ITPKB, JAK3, JARID2, KCNJ5, KCNQ1, KIF2A, KIR2DS1, KIR3DL2, KISS1, KLK1, KLK2, KLKB1, KLRB1, KNG1, KIF22, KPNA4, KRT5, KRT14, KRT18, LASP1, LCP1, LDHB,
LDLR, LECT2, LETM1, LGALS8, LIMK1, LMNB1, LNPEP, LPL, IRAG2, LRPAP1, LSP1, LTF, LYN, MXD1, SMAD1, MAFG, MAGEA1, MARS1, MATK, MAX, MCM5, MCM7, ADAM11, MDK, MECP2,
MAP3K1, MAP3K3, MEOX1, MEST, KITLG, CD99, MID1, MIF, CXCL9, MIP, MIPEP, KMT2A, MMP11, MMP15, MMP19, MOS, CD200, MRE11, MSMB, MSN, MT1B, MT1E, MT1F, MT1H, MT1M,
MT1L, MT3, MT-CO1, MTNR1A, RNR2, MUC2, MUC3A, MUC6, TRIM37, MMUT, MYBL2, MYCN, GADD45B, MYH6, MYH9, MYO6, MYO7A, MYO9B, MYOD1, NAB2, CEACAM6, NCAM1, NCBP1, NCK1, NDUFS1,
NDUFS2, NDUFS8, DRG1, NEDD8, NELL1, NEFL, NF1, NFATC2, NFIB, NFIL3, NFKB2, NFYB, NGF, NGFR, NHLH1, SNU13, NINJ1, NIT1, NMBR, NOP2, NOS3, CNOT3, NPY, NOTCH2, NPAS2,
NPC1, NPPA, NPR1, NPTX1, NT5E, NTHL1, NTRK3, ROR1, NUCB2, NUP98, NR4A2, OAP, OAS3, ORM1, OXTR, P2RX1, P2RX3, P2RX4, P2RX5, P2RX7, P2RY1, P2RY2, PEBP1, PAM, PAPPA,
PAWR, PAX3, PAX5, PBX2, PCBP1, PCDH7, PCK2, CDK16, PCYT1A, PDE4A, PDE4D, PDE7A, PDK2, ENPP1, PFDN1, PFKFB3, ABCB4, PHB1, SLC25A3, SERPINA4, SERPINB5, PIGR, PIK3R2, PITX1, PKD1,
PKP1, PKP2, PLAGL2, PLAUR, PLCD1, PLCG1, PLEC, FXYD3, PLOD2, PMAIP1, PMS1, PMS2, PODXL, POLE, POMC, POR, POU3F1, MED1, PPBP, PPM1A, PPP1CA, PPP2R2B, PPP2R2C, PPP2R5C, PPP2R5E,
PRCC, SRGN, PRKCI, PRKCZ, MAP2K2, MAP2K3, MAP2K6, PRL, PRNP, KLK7, PRTN3, PSD, PSMA6, PSMB6, PSMB9, PSMD2, PSMD8, PSPH, TAS2R38, PTCH1, PTGER4, PTGFRN, PTGS1, QSOX1, PTPN1,
PTPN2, PTPRB, PTPRD, PTPRH, PTPRJ, PTX3, PVR, NECTIN1, NECTIN2, PYCR1, RAB1A, RAB5A, RAC2, RAC3, RAD17, RAD21, RAD23A, RAD23B, RAN, RAP2B, PLAAT4, RASA2, RASGRF2, RBL1, RBM4,
RECQL, REG1B, RENBP, UPF1, RFC5, TRIM27, RHO, RING1, RNASE1, RNF2, ROCK1, ROM1, RORA, RPA1, RPL19, RPL22, RPL29, RPL39, RPN2, RPS6KA2, RPS6KB1, RPS15A, RRAS, RTKN, RXRA,
RYR1, S100A1, SORT1, S100A3, S100A7, S100A11, SAA1, SAA2, SAI1, SCML1, SCN7A, SCNN1A, SRL, CCL3, CCL13, CCL18, CCL25, SDC2, SDCBP, SDHC, SEL1L, SELE, SELENOP, SRSF7, SFTPC,
SCG5, SHC1, FBXW4, SHMT2, PMEL, SIPA1, SIX3, SKP1, SLAMF1, SLC1A7, SLC2A3, SLC6A2, SLC6A8, SLC14A1, SLC18A1, SLC18A2, SLC25A1, SLIT3, HLTF, SMARCB1, SMARCD1, SMARCE1, SMO, SMS, SNCG,
SNRPD3, SNX1, SNX2, SOD3, SOX1, SOX5, SOX15, SOX12, SPAG4, SPN, SQLE, SREBF1, SRF, TRIM21, SSAV1, SSBP1, SSRP1, SSTR1, SSTR3, SSTR5, STAT2, STAT4, STATH, STC1, SULT1E1,
ABCC8, XCL2, MAP3K7, TAP2, TARBP2, TAT, TBX2, TCF3, TCN1, TCP1, PPP1R11, CRIPTO3, TDO2, TEP1, TERC, TERF2, TF, TFAM, TFAP2B, TFF2, TFF3, TFPI, TGFB2, TGFBR1, TGM1,
THOP1, THPO, TJP1, TLE4, TLR2, TLR3, TLR5, TSPAN8, TMSB4X, CLDN5, TOP2B, TP53BP2, TPBG, TPI1, TPM4, TPO, NR2C2, TRAF1, TRE-TTC3-1, TRO, TRPC1, TRPM2, TRPS1, TSC2, GFUS,
TTK, U2AF1, UBTF, UCHL1, UCN, UGDH, UCK2, UMPS, UNG, UQCRFS1, UTRN, KDM6A, VASP, VAV2, VCL, VDAC2, VEGFB, VGF, VSNL1, VWF, XDH, XRCC2, YES1, YWHAG, ZFX,
ZIC1, ZIC3, ZNF143, ZBTB16, TRIM25, ZNF184, ZNF185, SLC30A1, MAP3K12, AIR, ST8SIA4, PRRC2A, CUBN, PTP4A2, YEATS4, CLLS2, MLRL, GATD3, DVL1P1, USP9X, H3-4, CDC45, FZD1, FZD8, H3C1,
H3C4, H3C3, H3C6, H3C11, H3C8, H3C12, H3C10, H3C2, SPOP, TPST1, KLF11, IRS4, RGS5, PIK3R3, ELP1, HAT1, GAS7, YBX3, COPS3, CBX4, BHLHE40, DENR, KHSRP, RUVBL1, STC2,
HSD17B6, OASL, LAMTOR3, PDE5A, EIF3J, VAMP8, RIPK1, TNFSF13, TNFSF9, ADAM15, CD164, RGS11, TNFRSF11A, TRIM24, BANF1, FGF18, INPP4B, FGF16, SOCS2, HDAC3, TSC22D1, KAT2B, CDK5R1, FCGBP, PER2,
ARHGEF7, CDC16, ZPR1, EIF2B5, CPNE3, MTMR3, CCNA1, CPNE1, SKAP2, WASF1, CDK5R2, H3C7, P4HA2, USP13, WASL, SELENBP1, BRSK2, BAZ1B, CCRL2, SEMA5A, UBE2M, RPL14, DOK2, ARTN, CLDN12,
CLDN2, CLDN1, DIRAS3, RGN, NMI, SMC3, P2RX6, AIFM1, CBFA2T2, NEMF, DYRK1B, CTDP1, SLC28A1, EBAG9, IL33R, ZW10, SLC33A1, DCLK1, MAGI1, NOG, AIMP1, MAPKAPK2, CYTH2, TRIP13, TCEAL1,
NHERF1, PLAA, RECQL4, SELENOF, LPXN, MYLKP1, MED23, EIF2AK3, ATG5, TBX4, MAGED1, ADAMTS1, EEF1E1, EI24, RAB3D, CCL4L2, NR1D1, CLOCK, APOBEC3B, AKAP12, ABCG1, KLK4, LMTK1, TESMIN, CLCA2,
FEZ1, MDC1, PHF14, GREB1, BZW1, ESPL1, SART3, CCP110, SETD1A, TBKBP1, HDAC4, TOX, DLGAP5, BMS1, GIT2, NUP58, ARHGEF11, ARHGEF17, GINS1, ZEB2, GAB2, C2CD5, RUSC2, MAGI2, TRIM66,
TOX4, KIF14, ARHGAP25, AMMECR1, HS3ST2, TNFSF15, MED12, NR1D2, THOC1, TANK, PDCD6IP, SH2B3, TROAP, RANBP9, UBA2, PTPRU, ACTR3, TSPAN2, PPIF, KIF20A, HIPK3, TRAP1, MBNL2, ABI2, PDZK1IP1,
ATP6AP2, TENM1, PSME3, TOPORS, OLIG2, CTDSPL, CDK2AP2, AKAP8, TRAIP, CTPP, IKZF1, SMYD5, HMG20B, KLF2, MYL9, WFDC2, RAPGEF3, MCRS1, FAM3C, MAD2L2, TACC3, MERTK, CAP1, ENOX2, CARM1,
SEMA4D, APPBP2, CIB2, IPO8, IPO7, P3H3, GLRX3, PROCR, AKAP3, CCT2, TXNRD2, MTHFS, CDC42EP3, PDLIM5, SPAG5, MYL12A, RAD51AP1, CAMKK2, SCGB1D2, YKT6, SPINT2, EBP, DLL3, CLDN16, FUT9,
AP4B1, POLQ, PLK4, SIX2, MAP3K2, CHL1, GIPC1, PLAC1, ARPP21, WDR4, CYSLTR1, SEPTIN9, ALDH1L1, PDE10A, SLC26A1, ADAM28, USP19, NMU, FGL2, MALT1, JTB, BRD8, SUB1, MORF4, HNRNPA0,
TOMM34, KCNQ1OT1, IMMT, SLC27A4, KIF2C, CCDC85B, GLIPR1, KLK11, RAB35, DSTN, PIM2, NUS1P3, NUDT21, OGFR, WWP2, CYB561D2, TOPBP1, ADAMTS13, ADAMTS5, RPP14, KRR1, PRDM5, KIF3A, HHLA2, PSIP1,
FAM107A, TREH, PKP3, NISCH, ANXA10, IRAK3, RASSF8, PADI2, KLF12, PARK7, COPE, VSIG4, STK38, PHB2, ACOT7, MGLL, NID2, FRMPD1, FNDC3A, MLXIP, MORC2, RUFY3, NCBP2, SEPHS1, P2RX2,
TRIM32, PAXIP1, NT5C2, NINL, MAST1, KDM2A, DAAM1, PLCH1, ERP44, KDM4C, PEG10, NFASC, PHF8, MPRIP, NUP205, TTLL12, LPIN1, RGL1, ATG4B, ARL6IP1, ACSBG1, SULF1, SIK2, PHLPP1, OTUD3,
USP22, SASH1, SYNM, SYNE1, LARP1, PPP1R13B, UFL1, SIK3, DICER1, SIRT4, SLC44A1, ABCB10, HEY1, ICMT, GCAT, CBX5, ETHE1, DAAM2, POFUT1, SCRIB, MMD, PRAME, RBFOX2, RASD2, CDK20,
PADI4, PDSS1, HEBP2, AMACR, CORO1C, DAPK2, BACE1, POLA2, SLC7A11, TMEFF2, BAMBI, KLK5, NOCT, MTO1, NIPBL, RAB26, MOB4, DCAF12, BRMS1, SOSTDC1, CLIC4, TSLIG3A, GLCE, CHD5, KLK13,
HERC4, DCAF4, KIFBP, TES, RSL1D1, INTS1, TIAM2, NKX2-8, FBXO8, FBXO6, FBXO4, GNL3, AATF, MYEOV, GREM1, VCX, HBP1, PABPC1, NPTN, ACAD8, SND1, ANKRD1, NSG1, B3GAT1, INVS,
GPR78, C5AR2, ERLEC1, LSM1, SLCO1B3, TRIB2, LAMTOR2, NTMT1, CPS1-IT1, STXBP6, LINC00339, SCG3, PYCARD, MYLIP, CLEC2D, RACGAP1, UHRF1, USP25, CARD10, OLA1, SENP1, CPSF1, EEF2K, RMC1, OBP2A,
BICRA, EFEMP2, SPANXA1, ADGRE2, POLR1H, KLK12, RRM2B, DUOX2, NOX4, SYCP3, DEF6, GEMIN4, MBL3P, HDGFL3, TRAT1, DERL2, DESI2, ADIPOR1, ANGPTL4, RLIM, SDF4, LEF1, PLEKHO1, HERC5, PLCE1,
CPA4, IGF2-AS, ABI3, PHF20, TBC1D7, TFDP3, GOLM1, BPIFA1, SLC25A37, GASK1B, PLAC8, TNFRSF12A, HOOK1, UBR5, PPME1, SCARA3, MAGEC2, YTHDF2, ISYNA1, GTSE1, LARS1, ANAPC11, VTA1, LGSN, ARMCX3,
PIAS4, RTRAF, SF3B6, PTRH2, TMEM8B, CDK12, ADA2, SPA17, LRP1B, BCO1, FXYD5, FTHL17, CYTL1, WNT4, ANLN, RIN2, MIEF1, RBM47, EPB41L4A-DT, DDX49, UGT1A6, EGLN1, LZTFL1, PAF1, TMEM106B,
CRLS1, RRN3, LY6K, PPP1R12C, BNC2, ZCCHC10, TRPM7, CASZ1, DUS2, BANP, PINX1, HCFC1R1, TESC, TUG1, PHIP, ATG16L1, SLC38A4, RALGPS2, CDCA8, PRMT6, TRIM62, UBA6, TMEM100, QRSL1, BRF2,
LAPTM4B, HJURP, LRRC59, MCM10, MACROH2A2, GPRC5D, DDX43, SAGE1, IL17RB, CHRNA9, FERMT1, SLC39A4, DEPDC1, NSUN5, POLR3B, CCDC88A, NDC1, DOK4, EXOC1, TDP1, CMTR2, KDM3A, CAND1, ARHGAP15, BRK1,
GABRQ, GPRC5C, MESP1, ALG1, PCDHGB6, SUSD2, CTNNBL1, GKN1, RPRM, CHST7, EIF5A2, POLE4, SUCNR1, SPHK2, RAD18, TCIM, COXFA4L2, DHX33, BMAL2, DUSP22, EMSY, OTUD7B, KIF15, CTNNBIP1, PDXP,
CASS4, TIGAR, PNPLA2, GOPC, PAK5, DENND11, ARFGEF3, SMAGP, PBXIP1, RHOJ, RAB22A, CYP20A1, SPC25, AS3MT, CNOT6, NLN, KIDINS220, MTUS1, ZNF398, PCDH10, MRTFA, TRMT9B, SH3RF1, ZSWIM5, SEMA4G,
MARK4, SUGP1, MUC3B, PTBP2, SCAF1, KMT2C, SINHCAF, IL21, RXFP1, SAV1, ALX4, FKBP10, MRPL17, FKBPL, CLSPN, KIF13A, TSPYL2, PERP, MCCC2, SAMSN1, MOAP1, FN3K, CARD9, PDLIM2, ARHGEF28,
ZSCAN31, FBRS, SOX17, NSD1, KLHL25, ATG3, GPR135, SMURF2, ILRUN, IL25, PORCN, NIBAN2, UBE2Z, BRD9, CAPRIN2, DDA1, AHNAK, NABP2, PRRG4, ELOVL6, RETREG2, DERL1, BHLHE41, HMGN5, SLC52A2,
TIPE2, FAT4, MCPH1, ARHGAP10, CENPU, RIOX1, TBL1XR1, AAGAB, SNIP1, NAA40, PEAK1, LPCAT1, CCNP, NOL10, DENND2D, ATAT1, GRHL2, NAA25, LCAL1, TUBA4B, BAIAP2L2, VCPIP1, HKDC1, ALPK1, TRIM45,
FER1L4, EPC1, ULBP1, TNKS2, ITIH5, SETD7, LNPK, POLR1HASP, DCSTAMP, MAGED4B, TXNDC5, PDRG1, DIAPH3, DOCK8, RNF146, QTRT1, ZNF93, INO80B, DDX59, BCL2L12, DYNLRB1, SESN2, CRISPLD2, RIOK1, ATG10,
MARVELD1, HDAC10, RASSF4, CCDC8, TMPRSS13, USP44, ASCC2, SPATC1L, ZCCHC9, TCHP, CHCHD5, GINS4, AKT1S1, DOT1L, LZTS2, BRSK1, PLPP5, SRRM4, MAP1LC3A, PPP1R9B, CCDC54, LNX1, POFUT3, LINC00467, PHF5A,
TRIM52, HAVCR2, ORAI1, TMEM209, NUDCD1, TOX2, FRMD5, MIR22HG, ABCC11, NKD1, SLC22A16, TSPYL5, DIXDC1, GFM1, SCIN, LMLN, TRIM15, UBE3B, PAPLN, KLC4, DUOXA1, RCCD1, MARVELD3, TIMD4, TMEM88,
MTG1, CHMP4C, DNER, BPIFB1, REEP6, MAPK1IP1L, OPN4, FOXQ1, MYL12B, CAVIN3, PRRT2, MED8, AZIN2, MCM3AP-AS1, CSMD3, STK11IP, FMNL2, FBXO32, TSGA13, PTPMT1, VASN, ATG4A, LRRC42, BATF2, DNTTIP1,
NUS1, ANIB1, THEM4, SCGB3A2, DCD, TWIST2, PRAP1, TMEM45B, ADSS1, SENP8, MTFMT, NOXO1, TMEM219, MSI2, OVCA2, SPNS2, TIPE1, ZNF57, TPRG1L, GJB4, GOLT1A, TMEM125, IQGAP3, ARHGEF19, BHLHE23,
RBM45, REG3G, OSR1, CRYBG3, TMPRSS11B, IL31RA, AFAP1L1, CD109, CKS1BP7, ACTRT1, MUC17, GATA5, UBE2F, VTI1A, CACUL1, SESN3, PIWIL4, PRIMA1, PWAR1, LINC00052, QTGAL, RBFOX3, ARHGAP27P1, KCTD11, WIPF2,
CCBE1, SPC24, LINC00662, IL23R, YDJC, LINC00342, SGO1, XXYLT1, RNF38, NCBP2AS2, AMOT, VKORC1L1, PEBP4, TMEM74, LINGO2, RASEF, SLC5A8, DGKH, GPR180, FSIP1, TRPV3, IFNLR1, CITED4, PAQR7, POFUT4,
LINC00858, ADAMTS18, ASXL1, SYNPO2, RHOV, DNAJB1P1, NLRP6, CLYBL, MLKL, NLRP7, APOBEC3A, TMEM17, LIPH, TUBB, LGI3, NAIF1, ARMC3, DLEU7, MARCHF8, ALKBH3, HOXA11-AS, FOXK1, MTURN, SACK1B, ANKRD18A,
CERS6, MEIOB, CT47A11, PCSK9, GK5, FRMD3, ARHGAP30, TAB3, SGMS1, SEC14L3, CSNK2A3, H19, TRHDE-AS1, LINC00922, FBXL19-AS1, PICART1, NEK8, CXCL17, WDR62, MIR7-3HG, ZNF875, RSPO1, ZNF326, MIF-AS1, STPG4,
RABL3, IGSF10, DCBLD1, DLX6-AS1, FAM133A, TRARG1, CELIAC2, NANOS2, GADL1, ZC3H12D, TSPAN33, RSPO2, CPP, CYCSP51, SERINC2, PWAR4, CFAP100, FAM111B, HSD11B1L, TMEM205, SBSN, NEXN-AS1, RAB15, IL31, TIPE3,
CCL4L1, BEND4, HES3, USP17L9P, MIRLET7BHG, ARLN, CASC15, DUOXA2, MIRLET7A3, MIRLET7G, MIR100, MIR106B, MIR125B2, MIR127, MIR128-2, MIR129-1, MIR148A, MIR154, MIR15A, MIR16-1, MIR184, MIR185, MIR188, MIR192, MIR211,
MIR215, MIR217, MIR224, MIR26A1, MIR26B, MIR296, MIR29C, MIR302A, MIR30B, MIR7-1, MIR7-2, MIR7-3, MIR9-3, MIR95, YBX3P1, MIAT, ANKRD18B, ZFAS1, MIR133B, MIR326, MIR337, MIR342, MIR370, MIR372, MIR373,
LNCR1, CISD2, MIR377, MIR424, MIR425, CT45A1, MIR31HG, MIR448, MIR362, MIR363, MIR202, MIR432, MIR494, MIR498, MIR520E, MIR520F, MIR500A, MIR510, LINC00589, HYCC1, MIR483, MIR484, MIR455, LEF1-AS1, SNHG6,
CASC16, NR2F2-AS1, MT1IP, H3P16, LINC00598, LINC00273, CASTOR1, CT47A7, FOXD4L5, MIR545, MIR487B, MIR542, SNORA80E, SNORD78, MIR421, MIR557, MIR563, MIR569, MIR570, MIR574, MIR576, MIR584, MIR590, MIR600, MIR601,
MIR605, MIR616, MIR623, MIR625, MIR628, MIR629, MIR630, MIR92B, MIG7, INS-IGF2, CASC8, LINC00163, CT47A10, CT47A9, CT47A8, CT47A6, CT47A5, CT47A4, CT47A3, CT47A2, CT47A1, MAGED4, SPANXA2, OIP5-AS1, NBAT1,
LOC730101, CEMP1, MIR769, MIR766, MIR802, MIR675, VTRNA2-1, MIR875, MIR374B, MIR935, MIR940, MIR937, MIR944, MIR874, MIR939, MIR297, MIR365A, IQANK1, VPS9D1-AS1, MSTO2P, AGAP2-AS1, LINC00887, FOXO6, TRAP, DIP,
LINC00426, CASC11, SLC9A3-AS1, MIR1275, MIR1915, MIR1247, MIR1258, MIR1207, MIR1269A, MIR1827, MIR664A, MIR1290, MIR1262, BABAM2-AS1, MIR718, MIR449C, H3P41, MIR3182, MIR4301, MIR2861, MIR3127, MIR4326, MIR3196, MIR3917, MIR3662,
MIR3666, MALINC1, LINC00963, HOTAIRM1, LINC01234, LINC01354, TTN-AS1, LINC00665, ADAMTS9-AS2, CT47A12, EGFR-AS1, P2RX5-TAX1BP3, MIR4458, MIR3591, MIR4715, MIR4423, SPRY4-IT1, NNT-AS1, BED, PCAT1, MIR5689, MIR5195, LINC-ROR, APOBEC3A_B, LINC01436,
LSINCT5, BLACAT1, CASC9, GATA2-AS1, LINC01186, LINC01537, TRPM2-AS, PCBP2-OT1, MIR7515, MIR6515, GHET1, LOC102723971, GATD3B, LOC102724560, TP53COR1, MIR9500, MIR217HG, GACAT3, UPK3B, KCNK15-AS1, MDC1-AS1, SIRT1-AS, LOC107987479, PRAL, SNORD138,
LOC110806263, LYNX1-SLURP2, MUC5B-AS1, LNCRNA-ATB, RCC2-AS1, H3P8, H3P5
